Organism: Homo sapiens
Source: Harmonizome dataset GO Biological Process Annotations
Set type: biological process
Association: gene-biological process associations from curated gene annotations
Measurement: association by literature curation

Genes (46):
ABL1, ADIPOQ, ASH1L, BMP7, C1QTNF3, CARD19, CARD8, CASP8, CCDC22, CYLD, DAB2IP, ESR1, FAF1, FBXW11, G3BP2, GSTP1, IL10, IL33R, LITAF, NFKBIA, NFKBID, NLRC3, NLRP12, NLRP3, NLRP6,
NLRX1, OLFM4, OPTN, OTUD7B, PER1, PPM1A, PPM1B, PSMD10, PYCARD, RHOH, RIPK1, RORA, SIRT1, STAT1, TLE1, TNFAIP3, TNIP1, TNIP3, TRIM59, UACA, ZMYND11

Gene list: negative regulation of i-kappab kinase/nf-kappab signaling
Any process that stops, prevents, or reduces the frequency, rate or extent of -kappaB kinase/NF-kappaB signaling. (Gene Ontology, GO_0043124)
Link: http://amigo.geneontology.org/amigo/term/GO:0043124
